Pathway: PLK2 and PLK4 events
Species: Rattus norvegicus
Database: NCI-Nature Pathway Interaction Database, Enrichment Map gene sets
Note: members projected from human orthologs

Genes (2):
Plk2, Plk4
